cerebellar vermis hypoplasia
Homo sapiens, Harmonizome dataset HPO Gene-Disease Associations

Underdevelopment of the vermis of cerebellum. (Human Phenotype Ontology, HP_0001320)

Link: http://compbio.charite.de/hpoweb/showterm?id=HP:0001320
Set type: phenotype
Association: gene-phenotype associations by mapping disease genes to disease phenotypes
Measurement: association by data aggregation

Genes (95):
KRAS TMEM138 NSD1 B9D1 CEP164 TCTN1 BUB1 SRD5A3 SMARCA4 AP1S2 GLI3 MPL CC2D2A GPC3 CHD7 GPC4 RPE65 INPP5E PSAT1 BUB3 KCNQ1OT1 POMK KIF7 POMGNT2 NEK1
POMGNT1 BMP4 COL4A1 FTO PIEZO2 TMEM67 FKTN IFT172 MKS1 SMARCB1 HYLS1 ARID1A FLVCR2 CPLANE1 ATP6V0A2 ATR TUBA1A B9D2 WDPCP L1CAM BUB1B PHGDH POMT2 POMT1 ARID1B
NRAS SOX11 TMEM237 NPHP3 RPGRIP1 EBP LARGE1 TSEN34 CCDC22 GRM1 CEP57 PLG LAMA1 CDKN1C CRPPA DHCR7 ZNF423 B3GALNT2 EVC NPHP1 H19 TMEM231 FKRP CEP290 TMEM216
EPG5 WASHC5 ASXL1 TBC1D24 EVC2 RAPSN SMARCE1 RXYLT1 HRAS OFD1 B3GNT1 FOXC1 RBM10 SEMA3E TCTN2 AHI1 RPGRIP1L DOK7 B4GALT1 ALX4
